Organism: Xenopus laevis
Source: Gene Ontology annotations
Aspect: cellular component
Evidence codes: IEA electronic annotation

Genes annotated directly (1):
- pik3ca.S: part of, IEA

Further genes annotated to more specific terms (6):
- pik3r1.S (phosphoinositide-3-kinase regulatory subunit 1 S homeolog)
- pik3r4.L (phosphoinositide-3-kinase regulatory subunit 4 L homeolog)
- pik3r4.S (phosphoinositide-3-kinase regulatory subunit 4 S homeolog)
- pik3r5.L (phosphoinositide-3-kinase regulatory subunit 5 L homeolog)
- pik3r5.S (phosphoinositide-3-kinase regulatory subunit 5 S homeolog)
- pik3r6.L (phosphoinositide-3-kinase regulatory subunit 6 L homeolog)

GO term: phosphatidylinositol 3-kinase complex
A protein complex capable of phosphatidylinositol 3-kinase activity and containing subunits of any phosphatidylinositol 3-kinase (PI3K) enzyme. These complexes are divided in three classes (called I, II and III) that differ for their presence across taxonomic groups and for the type of their constituents. Catalytic subunits of phosphatidylinositol 3-kinase enzymes are present in all 3 classes; regulatory subunits of phosphatidylinositol 3-kinase enzymes are present in classes I and III; adaptor proteins have been observed in class II complexes and may be present in other classes too.
Identifier: GO:0005942
Synonyms: 1-phosphatidylinositol 3-kinase complex; phosphoinositide 3-kinase complex; PI3K complex
Parent terms: is a transferase complex, transferring phosphorus-containing groups; is a membrane protein complex; part of extrinsic component of membrane
Child terms with annotated genes: phosphatidylinositol 3-kinase complex, class III (2); phosphatidylinositol 3-kinase complex, class I (4)
